thromboxane B2
Homo sapiens, DSigDB

Evidence: text mining of abstracts

Genes named with it (9):
- ATP8A2 (ATPase phospholipid transporting 8A2): PMID 22159527, 23296979, 23702422, 22225857, 22818390, 23817201
- EDN1 (endothelin 1): PMID 20456838, 20456838, 22791951, 22777122, 24525312, 24525312
- F9 (coagulation factor IX): PMID 24707301, 24396387, 22159527, 22083312, 24284247, 23296979
- ICAM1 (intercellular adhesion molecule 1): PMID 19294507, 19294507, 24525312, 23069071, 22959886
- IL6 (interleukin 6): PMID 25091992, 23739624, 23739624, 23407706, 23407706, 23069071
- MMEL1 (membrane metalloendopeptidase like 1): PMID 22534977, 22969824, 22159527, 24861258, 24284247, 23363637
- OPTN (optineurin): PMID 24197070, 22724509, 21710751, 21710751, 23685195
- PTGS1 (prostaglandin-endoperoxide synthase 1): PMID 22776656, 25078582, 23242413, 25091992, 24861258, 24989010
- TNF (tumor necrosis factor): PMID 25091992, 22318348, 19294507, 19294507, 24525312, 21188222
